Organism: Homo sapiens
Source: Enrichr library ClinVar 2025
Set type: genes associated with a disease
Resource: https://www.ncbi.nlm.nih.gov/clinvar/

Genes (23):
ADAMTS13, C3, CD46, CFB, CFH, CFHR2, CFHR3, CFHR4, CFHR5, CFI, COL4A3, COL4A4, COL4A5, DGKE, HNRNPC, MMACHC, MYH9, NLRP3, NPHS1, PLG, THBD, TRPC6, WT1

Gene set: ATYPICAL HEMOLYTIC-UREMIC SYNDROME
